# regulation of endoplasmic reticulum unfolded protein response

Organism: Mus musculus
Source: Gene Ontology annotations
Aspect: biological process
Evidence codes: IEA electronic annotation; ISO sequence orthology

Any process that modulates the frequency, rate or extent of endoplasmic reticulum unfolded protein response.

Genes annotated directly (1):
- Pigbos1 (Pigb opposite strand 1): involved in, IEA; ISO

Further genes annotated to more specific terms (30):
- Abca7 (ATP-binding cassette, sub-family A member 7)
- Agr2 (anterior gradient 2)
- Akt1 (Akt serine/threonine kinase 1)
- Akt2 (Akt serine/threonine kinase 2)
- Akt3 (Akt serine/threonine kinase 3)
- Atad3a (ATPase family, AAA domain containing 3A)
- Atf6 (activating transcription factor 6)
- Atf6b (activating transcription factor 6 beta)
- Bfar (bifunctional apoptosis regulator)
- Bok (BCL2-related ovarian killer)
- Cops5 (COP9 signalosome subunit 5)
- Crebrf (CREB3 regulatory factor)
- Ddrgk1 (DDRGK domain containing 1)
- Dnajb9 (DnaJ heat shock protein family (Hsp40) member B9)
- Ern1 (endoplasmic reticulum to nucleus signalling 1)
- Ficd (FIC domain containing)
- Hspa5 (heat shock protein family A (Hsp70) member 5)
- Igtp (interferon gamma induced GTPase)
- Nck1 (non-catalytic region of tyrosine kinase adaptor protein 1)
- Nck2 (non-catalytic region of tyrosine kinase adaptor protein 2)
- Pdia6 (protein disulfide isomerase associated 6)
- Pik3r1 (phosphoinositide-3-kinase regulatory subunit 1)
- Ptpn1 (protein tyrosine phosphatase, non-receptor type 1)
- Ptpn2 (protein tyrosine phosphatase, non-receptor type 2)
- Shisa5 (shisa family member 5)
- Tmbim6 (transmembrane BAX inhibitor motif containing 6)
- Tmem33 (transmembrane protein 33)
- Ufl1 (UFM1 specific ligase 1)
- Wfs1 (wolframin ER transmembrane glycoprotein)
- Xbp1 (X-box binding protein 1)

Identifier: GO:1900101
Synonyms: regulation of ER unfolded protein response; regulation of erUPR
Parent terms: is a regulation of intracellular signal transduction; is a regulation of response to endoplasmic reticulum stress
Regulates: regulates endoplasmic reticulum unfolded protein response
Child terms with annotated genes: negative regulation of endoplasmic reticulum unfolded protein response (20); positive regulation of endoplasmic reticulum unfolded protein response (8); regulation of ATF6-mediated unfolded protein response (3); regulation of IRE1-mediated unfolded protein response (11); regulation of PERK-mediated unfolded protein response (15)
